Organism: Saccharomyces cerevisiae S288C
Source: Saccharomyces Genome Database phenotype annotations

Genes whose perturbation gives this phenotype (14):
- AIM44 (Aim44p): null, classical genetics, 30-40% of daughter cells lyse after AMR contraction, and stain with a marker of cell death PMID:23468594; null, classical genetics, ~30% dead cells that may result from secondary septum thinning and lysis of daughter cells during cy PMID:25416945
- ATG11 (autophagy protein ATG11): null, classical genetics, ethanol (10%), remarkable increase in mortality relative to wt when cells are stressed with ethanol PMID:33046676
- ATG32 (mitophagy protein ATG32): null, classical genetics, ethanol (10%), remarkable increase in mortality relative to wt when cells are stressed with ethanol PMID:33046676
- BXI1 (Bxi1p): overexpression, classical genetics, both apoptotic (induced by 120 mM acetic acid or 0.6 mM H2O2) and necrotic cell death are increased PMID:21673659
- DNM1 (dynamin-related GTPase DNM1): repressible, classical genetics, YP ethanol (2%), 2-fold increase in cell death relative to wt in respiratory conditions PMID:40595511
- ERG3 (C-5 sterol desaturase): null, classical genetics, cell death increased from ~0.75% in wt cells to almost 2% in the null mutant PMID:32564734
- ERG6 (sterol 24-C-methyltransferase): null, classical genetics, cell death increased from ~0.75% in wt cells to ~ 1.5% in the null mutant PMID:32564734
- MGA2 (Mga2p): null, classical genetics, increased cell death due to reduced membrane integrity, and further increased after aspirin treatmen PMID:32049589
- RHO1 (Rho family GTPase RHO1): conditional, homozygous diploid, elevated temperature (33°C), increased cell lysis and cell death PMID:8195291
- SAH1 (adenosylhomocysteinase): null, classical genetics, increased cell death in the null mutant base on a significantly higher number of propidium iodide st PMID:42220211
- SAK1 (serine/threonine protein kinase SAK1): activation, classical genetics, glucose (0.05%), >2-fold increase in cell death in the SAK1 mutant that lacks Snf1p-dependent phosphorylation sites f PMID:42325583
- SLG1 (Slg1p): null, homozygous diploid, large increase in zygotic cell death due to lose of cell wall integrity and lysis; ~25% survival rat PMID:34947031
- ULP1 (SUMO protease ULP1): conditional, classical genetics, permissive temperature (24°C), plating efficiency is ~ 30% for growing and 40-50% for stationary phase cells PMID:15169880
- YOP1 (Yop1p): overexpression, classical genetics, dominant negative for growth PMID:11278413

Further genes annotated to more specific terms (14):
GND1, GSH1, GUP1, NHA1, PEP4, POR1, RHO5, RTA1, SLI1, TLD1, TRM13, TRM3, TRM44, TRM7

Phenotype: cell death: increased
The cessation of the life of an individual cell.
Child terms with annotated genes: cell death: increased (acetic acid) (3); cell death: increased (hydrogen peroxide) (4); cell death: increased (rotenone) (4); cell death: increased (amphotericin B | caspofungin) (1); cell death: increased (myriocin) (2); cell death: increased (allyl alcohol) (1); cell death: increased (aluminium trichloride) (1); cell death: increased (sodium chloride) (1)
